# WAY-325811

Organism: Homo sapiens
Source: Probes & Drugs

Targets (19):
- FFP: biochemical pActivity 4.3
- ALDH1A1 (aldehyde dehydrogenase 1 family member A1): biochemical pActivity 5.1
- TGR: biochemical pActivity 6.0
- MAPK1 (mitogen-activated protein kinase 1): biochemical pActivity 4.5
- KMT2A (lysine methyltransferase 2A): biochemical pActivity 5.05
- MAPT (microtubule associated protein tau): biochemical pActivity 4.55
- LMNA (lamin A/C): biochemical pActivity 4.45
- HPGD (15-hydroxyprostaglandin dehydrogenase): biochemical pActivity 4.8
- FDHA: biochemical pActivity 6.55
- ALOX15 (arachidonate 15-lipoxygenase): biochemical pActivity 4.9
- APOBEC3G (apolipoprotein B mRNA editing enzyme catalytic subunit 3G): biochemical pActivity 4.25
- FBXO3 (F-box protein 3): biochemical pActivity 5.55
- REP: biochemical pActivity 5.69
- TP53 (tumor protein p53): biochemical pActivity 4.6
- HSD17B10 (hydroxysteroid 17-beta dehydrogenase 10): biochemical pActivity 5.0
- MEN1 (menin 1): biochemical pActivity 5.05
- TSHR (thyroid stimulating hormone receptor): biochemical pActivity 4.6
- KDM4E (lysine demethylase 4E): biochemical pActivity 5.52
- RORC (RAR related orphan receptor C): biochemical pActivity 4.53
